Organism: Homo sapiens
Source: Enrichr library Enrichr Users Contributed Lists 2020
Set type: gene lists contributed by users
Resource: https://maayanlab.cloud/Enrichr

Genes (19):
- BCL2 (BCL2 apoptosis regulator)
- BCL2L1 (BCL2 like 1)
- CASP3 (caspase 3)
- CCND1 (cyclin D1)
- ERBB2 (erb-b2 receptor tyrosine kinase 2)
- IGF1 (insulin like growth factor 1)
- IL6 (interleukin 6)
- KRAS (KRas proto-oncogene, GTPase)
- MAPK14 (mitogen-activated protein kinase 14)
- MCL1 (MCL1 apoptosis regulator, BCL2 family member)
- MTOR (mechanistic target of rapamycin kinase)
- PIK3CA (phosphatidylinositol-4,5-bisphosphate 3-kinase catalytic subunit alpha)
- PTEN (phosphatase and tensin homolog)
- PTGS2 (prostaglandin-endoperoxide synthase 2)
- RELA (RELA proto-oncogene, NF-kB subunit)
- STAT3 (signal transducer and activator of transcription 3)
- TLR2 (toll like receptor 2)
- TP53 (tumor protein p53)
- VEGFA (vascular endothelial growth factor A)

Set: Radiation response
